# LTB4R2

Organism: Homo sapiens
Source: miEAA, miRTarBase mature

microRNAs (14):
hsa-miR-1264, hsa-miR-1470, hsa-miR-3126-3p, hsa-miR-4469, hsa-miR-4667-3p, hsa-miR-4749-3p, hsa-miR-6072, hsa-miR-6507-3p, hsa-miR-6729-3p, hsa-miR-6870-3p, hsa-miR-6887-3p, hsa-miR-6891-3p, hsa-miR-8080, hsa-miR-874-5p
